Organism: Rattus norvegicus
Source: PathWhiz, Enrichment Map gene sets
Note: members projected from human orthologs

Genes (27):
Atp1a4 Cacna2d2 Scn10a Slc6a2 Drd1 Scn1b Atp1b1 Chrnb2 Atp1a3 Atp1a2 Htr1a Fxyd2 Pcsk2 Cacna1a Kcnd2 Adra1a Atp1b2 Cacnb1 Atp1a1 Chrna4 Grin2a Pomc Atp1b3 Slc6a4 Grin1
Slc6a3 Oprm1

Pathway: 3-Methylthiofentanyl Action Pathway
Identifier: PW000656
